Organism: Homo sapiens
Source: Harmonizome dataset DISEASES Text-mining Gene-Disease Association Evidence Scores
Set type: disease
Association: gene-disease associations from automated text-mining of biomedical literature
Measurement: association by text-mining

Genes (174):
GABRR3 DTNBP1 DISC1 GABRB1 DRD2 TAAR6 DAOA PRODH SDSL HAPSTR1 POM121L7P SULT4A1 DRD4 SRCIN1 CYP2D7 DGCR6 CYP2D6 MYO16 HTR2A COMT CHRNA7 GABRA4 PNP CHRNA10 SLC6A4
MIOS CHRFAM7A ESS2 HTR1A DRD3 BMAL1 BDNF GABRA5 TUBA8 ACSL6 GRID1 STX7 PRKAB2 DGKH DEFB1 CDH12 CHRNA9 APPL1 GABRR1 C19orf33 NRG1 MAP3K3 RORB IL2RB GRM3
DEFA4 ZNF804A LRRTM1 PRKAB1 DRD5 MIR137 CHRNA2 CYP1A2 HTR2C RGS4 GABRB3 ARVCF PER3 CACNA1C SLC27A2 PRKAA2 FGA MARCKS SH3BP5 BDH1 PRKAA1 PXT1 CACNA2D4 VIPR2 GSTT2
ACSL4 PER1 GSTT2B AUTS2 SLC6A3 INS CALR CHRNB1 KCNK6 CARS1 GRIN1 TRH NDUFS3 MEF2D BPI NPAS2 TIMELESS VRK1 PTPRG PRKAR2B DMRTA1 CHRM1 GRIA1 SLC1A1 RELN
GFRA1 INSIG2 IL18RAP RBFOX1 GRIK4 ANK3 BSN SLC25A4 MIR107 HTR1B IL18R1 ADRA1A PRKCA CHRNB4 TBX1 KCNN3 GRM4 TPH1 IL10RA NEUROG1 CLNK AOX1 NADK SAT1 PRL
EGR3 ABCA7 DPYSL2 PPP3CC PPIG GRIN2B DRD1 PDZK1IP1 IL18BP TBK1 MAOA ADRA2A SULT2B1 SIRT5 EVL DAO NRXN1 PIDD1 FGD1 JMJD6 GZMM KDM1A CHRNA1 PTER SNAP23
PER2 MTHFR CHRNA5 HTR3A SDHA CYP3A4 SIX1 MLXIPL CNOT2 NTS NOTCH4 APOA5 CAPN10 CHRNA4 HMOX2 PLA2G4A ENPP1 S100A12 ADCY2 SST CRX SERPIND1 MFGE8 BCHE

Set: schizoaffective disorder
A psychotic disorder that is characterized by recurring episodes of mood fluctuations and a loss of contact with reality. (Human Disease Ontology, DOID_5418)
